microRNA set: GO0034237 protein kinase a regulatory subunit binding
Species: Mus musculus
Database: miEAA, miRWalk GO mature

microRNAs (8):
- mmu-miR-136-5p
- mmu-miR-17-5p
- mmu-miR-19b-3p
- mmu-miR-340-5p
- mmu-miR-34b-5p
- mmu-miR-362-5p
- mmu-miR-425-5p
- mmu-miR-541-5p
